Adenocarcinoma, Clear Cell
Homo sapiens, DisGeNET, all sources

UMLS: C0206681
Class: Neoplastic Process

Score 0.3 or more (2):
- TP53 (tumor protein p53)
- BCL2 (BCL2 apoptosis regulator)

Score 0.1 to 0.3 (1):
EWSR1

Score below 0.1, mostly text-mined (114):
ARID1A, NAPSA, ATF1, VHL, PTEN, VEGFA, ALDH1A1, CREB1, CTNNB1, ESR1, GPC3, IL6, MDM2, MET, HNF1B, SPA17, CCDC54, FLCN, ACTN4, ACVR1, AKT1, AMH, ANXA4, BARD1, BRCA2,
CAPN1, CCNE1, CD6, CDKN2A, CRP, CTH, CTLA4, AKR1C1, EGFR, ERBB2, ESR2, ETV6, FGFR2, MTOR, FUT4, GLO1, GNAI2, SFN, GPX3, HAGH, HIF1A, IL2RA, IL6R, INHBA, KNG1,
KRAS, LGALS3, LGALS9, LIMS1, LNPEP, MGMT, MMP16, MUC1, MUC3A, NTRK3, PCNA, ABCB1, POU5F1, POU6F1, RPE65, SDC1, SLC2A4, SNAI1, FSCN1, SOX10, SPP1, SERPINA7, TFAM, TFPI, TGFBI,
UGT1A, KDM6A, UVRAG, VIM, SLC7A5, KDM5C, BAP1, PPM1D, TP63, CCNB2, ABCF2, KIF20A, EMG1, APPBP2, NEU3, CKAP4, FSTL1, RASSF1, AMACR, DKK3, SETD2, WT1-AS, SALL4, REXO1, MUC3B,
MAML2, AFAP1-AS1, SLC22A16, ZFP42, MUC17, NRG4, SLC39A11, CCNY, SLC25A45, C12orf75, MIR30A, POU5F1P3, POU5F1P4, H3P10
